Organism: Caenorhabditis elegans
Source: Alliance of Genome Resources curated wild-type expression

Genes expressed here (10):
- sma-4 (Dwarfin sma-4;MH2 domain-containing protein): (Nematoda Life Stage, in situ reporter) PMID:17244357
- pgrn-1 (Granulins domain-containing protein): (Nematoda Life Stage, in situ reporter) PMID:21368173
- alr-1 (Homeobox ARX homolog alr-1): (Nematoda Life Stage, in situ reporter) PMID:16055504
- pqm-1 (Zinc finger transcription factor pqm-1): (Nematoda Life Stage, in situ reporter) PMID:17244357
- asp-6 (Aspartic protease 6): (Nematoda Life Stage, in situ reporter) PMID:17081123
- T26E3.4 (RWD domain-containing protein): (larva Ce, in situ reporter) PMID:20226563; (adult Ce, in situ reporter) PMID:20226563
- num-1 (Numb-related protein 1;PID domain-containing protein): (Nematoda Life Stage, in situ reporter) PMID:18493060
- npax-4 (Paired domain-containing protein): (Nematoda Life Stage, in situ reporter) PMID:17244357
- let-607 (CREB-H transcription factor homolog let-607): (Nematoda Life Stage, in situ reporter) PMID:17244357
- vit-2 (Vitellogenin-2): (adult Ce, in situ reporter) PMID:26671266

Structure: pseudocoelom
A fluid-filled space enclosed on the outside by the basal laminae of the bodywall tissues, principally those of the bodywall muscles and the hypodermis. Within this space the digestive tract and reproductive tract lie separately, each enclosed by its own basal lamina.  Intercellular signals, nutrients and waste products can travel between all tissues bordering this space.
Identifier: WBbt:0005745
Parent terms: is a extracellular component; is a body region; part of coelomic system
